Organism: Arabidopsis thaliana
Source: Gene Ontology annotations
Aspect: molecular function
Evidence codes: EXP inferred from experiment; IBA biological aspect of ancestor; IEA electronic annotation

Genes annotated directly (3):
- emb2191 (Cytidine/deoxycytidylate deaminase family protein): enables, EXP PMID:25315605; IEA; IBA
- TADA (tRNA arginine adenosine deaminase): enables, IEA
- EMB2820 (Cytidine/deoxycytidylate deaminase family protein): enables, EXP PMID:25315605; IEA

GO term: tRNA-specific adenosine-34 deaminase activity
Catalysis of the reaction: adenosine34 in tRNA + H2O + H+ = inosine34 in tRNA + NH4+.
Identifier: GO:0052717
Synonyms: tRNA(Ala)-A34 deaminase activity
Parent terms: is a tRNA-specific adenosine deaminase activity
